# striated muscle tissue development

Organism: Xenopus tropicalis
Source: Gene Ontology annotations
Aspect: biological process
Evidence codes: IBA biological aspect of ancestor

The process whose specific outcome is the progression of a striated muscle over time, from its formation to the mature structure. Striated muscle contain fibers that are divided by transverse bands into striations, and cardiac and skeletal muscle are types of striated muscle. Skeletal muscle myoblasts fuse to form myotubes and eventually multinucleated muscle fibers. The fusion of cardiac cells is very rare and can only form binucleate cells.

Genes annotated directly (1):
- pgm5 (phosphoglucomutase 5): involved in, IBA

Further genes annotated to more specific terms (43):
actn1, alpk3, ctnnd1, dipk2a, dmd.3, fhod3, foxp2, gata5, hmcn1, klhl40, LOC105948415, megf10, msc, mstn, mstn.2, mybpc3, mybph, myf5, myf6, myl11, myl7, mylk2, mylk3, myocd, myod1,
myog, myorg, nebl, nrap, nrg1, obscn, popdc1, popdc2, popdc3, prmt1, selenon, sgcd, sgcg, sgcz, speg, tcap, tcf21, ttn

Identifier: GO:0014706
Parent terms: is a muscle tissue development
Child terms with annotated genes: skeletal muscle tissue development (19); cardiac muscle tissue development (24)
